Relations of Homo sapiens ITPRIPL2 in curated interaction databases, through Pathway Commons

ITPRIPL2 interacts with AQP3 (BioGRID) [PMID 33961781]; C3orf52 (BioGRID) [PMID 33961781]; CHRNA1 (BioGRID) [PMID 33961781]; CHRNA4 (BioGRID) [PMID 33961781]; GP9 (BioGRID) [PMID 33961781]; MAGOH (IntAct/BioGRID) [PMID 26496610]; MYH6 (IntAct/BioGRID) [PMID 26496610]; NPC1 (BioGRID) [PMID 33144569]; PIGH (BioGRID) [PMID 33961781]; SLC4A8 (BioGRID) [PMID 33961781]; TGOLN2 (BioGRID) [PMID 35696571]; TMEM9B (BioGRID) [PMID 33961781]; TOP3B (BioGRID) [PMID 35748872]; TTYH1 (BioGRID) [PMID 33961781]; ZDHHC12 (BioGRID) [PMID 33961781].